gga-miR-1621-5p
Gallus gallus, miRDB v6.0

Method: targets predicted by MirTarget, scored from 50 to 100; a score above 80 is most likely real

Predicted targets, score 80 to 90 (4):
DLX6 ID3 LMX1B MAPKAP1

Transcript models since retired from RefSeq, score 80 or more (1):
XM_015279322
